# voltage-gated sodium channel activity involved in AV node cell action potential

Organism: Mus musculus
Source: Gene Ontology annotations
Aspect: molecular function
Evidence codes: IEA electronic annotation; ISO sequence orthology

Enables the transmembrane transfer of a sodium ion by a voltage-gated channel through the plasma membrane of an AV node cardiac muscle cell contributing to the depolarization phase of an action potential. A voltage-gated channel is a channel whose open state is dependent on the voltage across the membrane in which it is embedded.

Genes annotated directly (1):
- Scn5a (sodium channel, voltage-gated, type V, alpha): enables, IEA; ISO

Identifier: GO:0086060
Synonyms: voltage-gated sodium channel activity involved in atrioventricular node cardiac muscle cell action potential; voltage-gated sodium channel activity involved in AV node cardiac muscle cell action potential
Parent terms: is a voltage-gated sodium channel activity involved in cardiac muscle cell action potential
